Transcription factor: lin-13 (Zinc finger protein lin-13)
Species: Caenorhabditis elegans
Database: TransmiR v3, ChIP-seq

Level 1: binding at a predicted promoter (80):
cel-mir-8186-1, cel-mir-8206, cel-mir-58b, cel-mir-8187, cel-mir-249, cel-mir-270, cel-mir-58a, cel-mir-40, cel-mir-77, cel-mir-2221, cel-mir-1833, cel-mir-8188, cel-mir-5549, cel-mir-1824, cel-mir-86, cel-mir-1020, cel-mir-354, cel-mir-5593-2, cel-mir-4936, cel-mir-78, cel-mir-60, cel-mir-81, cel-mir-1832b, cel-mir-48, cel-mir-1021,
cel-mir-124, cel-mir-4937, cel-mir-8193, cel-mir-53, cel-mir-356a, cel-mir-1823, cel-mir-4931, cel-mir-82, cel-mir-273, cel-mir-8200, cel-mir-1832a, cel-mir-51, cel-mir-74, cel-mir-52, cel-mir-39, cel-mir-41, cel-mir-252, cel-mir-4938, cel-mir-1817, cel-mir-36, cel-mir-35, cel-mir-1828, cel-mir-8208, cel-mir-4924, cel-mir-355,
cel-mir-2216, cel-mir-50, cel-mir-8211, cel-mir-37, cel-mir-38, cel-mir-5550, cel-mir-8192, cel-mir-246, cel-mir-230, cel-mir-73, cel-mir-231, cel-mir-5595, cel-mir-8194, cel-mir-5547, cel-mir-1830, cel-mir-5594, cel-mir-58c, cel-mir-8195, cel-mir-2208a, cel-mir-4935, cel-mir-259, cel-mir-8189, cel-mir-239a, cel-mir-4929, cel-mir-794,
cel-mir-4932, cel-mir-8196b, cel-lin-4, cel-mir-243, cel-mir-4927

Level 2: binding at a promoter supported by high-throughput data (12):
- cel-let-7
- cel-mir-2215
- cel-mir-229
- cel-mir-54
- cel-mir-55
- cel-mir-56
- cel-mir-64
- cel-mir-65
- cel-mir-66
- cel-mir-800
- cel-mir-8186-2
- cel-mir-8204
